# myeloid cell apoptotic process

Organism: Gallus gallus
Source: Gene Ontology annotations
Aspect: biological process
Evidence codes: IEA electronic annotation

Any apoptotic process in a myeloid cell, a cell of the monocyte, granulocyte, mast cell, megakaryocyte, or erythroid lineage.

Genes annotated directly (1):
- BAP1 (BRCA1 associated protein 1): involved in, IEA

Further genes annotated to more specific terms (1):
PLEKHO2

Identifier: GO:0033028
Synonyms: apoptosis of myeloid cells
Parent terms: is a apoptotic process
Child terms with annotated genes: macrophage apoptotic process (1)
